Organism: Homo sapiens
Source: Harmonizome dataset DisGeNET Gene-Disease Associations
Set type: disease
Association: gene-disease associations curated from genetic association studies
Measurement: genetic association by data aggregation from genome-wide association and other genetic association studies

Genes (81):
ACCS, ACE, ACSS2, AGT, AIDA, APOA1, ARSA, AVP, CAD, CCL4, CCL4L1, CCL4L2, CCN1, CD14, CD1A, CD28, CMAS, CRP, CTSD, CXCL10, CYP2C19, DRAM2, ENHO, F2R, F3,
FABP3, FASLG, FASTK, FBLN1, FBLN5, FCGR3A, FCGR3B, FGFR3, FKBP5, FUS, GCG, GDF15, GNLY, GP1BA, GPT, HDAC9, HTRA2, IL16, IL6, IL6R, ITGA2B, ITGAM, LCN2, LDLR, LEPR,
LGALS3, LPA, MB, MMP1, MMP3, MMP9, NDUFS3, NECTIN3, NUCB2, P2RY12, PCSK9, PLA2G15, PLA2G7, PTPN22, PTX3, PZP, RAPGEF5, REN, RFC1, SELP, SERPINA5, SLC19A1, SULT1E1, SULT2A1, TBX1,
TFF3, TFPI, TNF, TNNI3, WDTC1, ZAP70

Set: Non-St Elevated Myocardial Infarction
Link: https://www.disgenet.org/browser/0/1/0/C4255010
